microRNA set: cardiac epithelial to mesenchymal transition (GO:0060317)
Species: Mus musculus
Database: miEAA, GO Annotations indirect mature

microRNAs (50):
mmu-let-7b-5p, mmu-miR-1192, mmu-miR-1199-5p, mmu-miR-129-5p, mmu-miR-137-3p, mmu-miR-139-5p, mmu-miR-141-3p, mmu-miR-145a-5p, mmu-miR-146a-3p, mmu-miR-146a-5p, mmu-miR-146b-5p, mmu-miR-153-3p, mmu-miR-17-5p, mmu-miR-181a-5p, mmu-miR-182-3p, mmu-miR-1897-5p, mmu-miR-199a-5p, mmu-miR-200a-3p, mmu-miR-20a-5p, mmu-miR-2136, mmu-miR-21a-5p, mmu-miR-23a-3p, mmu-miR-23b-3p, mmu-miR-27a-3p, mmu-miR-3069-3p,
mmu-miR-3095-3p, mmu-miR-31-5p, mmu-miR-335-3p, mmu-miR-340-5p, mmu-miR-34a-3p, mmu-miR-34a-5p, mmu-miR-34c-5p, mmu-miR-362-5p, mmu-miR-363-3p, mmu-miR-370-3p, mmu-miR-378a-3p, mmu-miR-378b, mmu-miR-380-3p, mmu-miR-451a, mmu-miR-466d-5p, mmu-miR-466i-5p, mmu-miR-466k, mmu-miR-466l-5p, mmu-miR-495-3p, mmu-miR-501-5p, mmu-miR-541-5p, mmu-miR-687, mmu-miR-758-3p, mmu-miR-9-5p, mmu-miR-92a-3p
